Organism: Caenorhabditis elegans
Source: Alliance of Genome Resources disease annotations
Evidence codes: IEA electronic annotation

Associated genes (1):
- lam-1 (Laminin subunit beta-1): implicated via orthology, IEA based on LAMB1 (Hsa)

Disease: leukoencephalopathy with variable cortical brain malformations and/or hydrocephalus
A lissencephaly characterized by hydrocephalus, seizures, severely delayed psychomotor development, and cobblestone changes in the cortex, more severe in the posterior region, and subcortical band heterotopia that has material basis in homozygous or compound heterozygous mutation in the LAMB1 gene on chromosome 7q31.1.
Identifier: DOID:0112230
Synonyms: COBBLESTONE LISSENCEPHALY WITHOUT MUSCULAR OR OCULAR INVOLVEMENT; LAMB1-related condition; LIS5; lissencephaly 5
Parent terms: is a lissencephaly; is a autosomal recessive disease
